aortic valve disease
Caenorhabditis elegans, Alliance of Genome Resources disease annotations

A heart valve disease that is located in the aortic valve.

Identifier: DOID:62
Synonyms: aortic heart disease; aortic valve disorder; aortic valvular heart disease; aortic valvular heart disorder
Parent terms: is a heart valve disease; is a aortic disease
Child terms with annotated genes: bicuspid aortic valve disease (16); aortic valve stenosis (178)
Evidence codes: IEA electronic annotation

Associated genes (3):
- lag-1 (Suppressor of hairless protein homolog): implicated via orthology, IEA based on Rbpj (Mmu)
- let-23 (Receptor tyrosine-protein kinase let-23;receptor protein-tyrosine kinase): implicated via orthology, IEA based on Egfr (Mmu)
- adt-3 (Peptidase M12B domain-containing protein): implicated via orthology, IEA based on Adamts19 (Mmu)

Further genes annotated to more specific terms (188):
aakg-1, acdh-13, acn-1, act-1, act-2, act-4, ahr-1, aipl-1, ant-1.1, ant-1.2, ant-1.3, ant-1.4, bec-1, C27A7.3, C27F2.4, C47E12.2, C53A5.17, cav-1, ccb-1, ced-3, ced-9, ceh-28, cfz-2, clp-1, clp-3,
clp-4, clp-6, clp-7, cmd-1, coa-5, cox-15, cox-6B, cpl-1, cri-2, csq-1, cts-1, cyp-14A1, cyp-14A2, cyp-14A4, cyp-14A5, cyp-23A1, cyp-33A1, cyp-33B1, cyp-33C1, cyp-33C11, cyp-33C12, cyp-33C2, cyp-33C3, cyp-33C4, cyp-33C5,
cyp-33C6, cyp-33C7, cyp-33C8, cyp-33C9, cyp-33E1, cyp-33E2, cyp-34A1, cyp-34A10, cyp-34A2, cyp-34A5, cyp-34A6, cyp-34A7, cyp-34A8, cyp-34A9, cyp-35A1, cyp-35A2, cyp-35A3, cyp-35A4, cyp-35A5, cyp-35B1, cyp-35B2, cyp-35B3, cyp-35C1, cyp-35D1, cyp-36A1,
dach-1, daf-12, daf-2, daf-9, deb-1, dlg-1, dnj-18, drr-2, egl-19, egrh-1, egrh-2, elac-2, elt-2, elt-4, enol-1, enpp-1, F25B4.7, F44B9.8, F46A8.3, F49F1.11, F49F1.18, F49F1.9, fat-3, fat-4, fhod-1,
fln-1, fnip-2, gas-1, glp-1, hsp-60, hum-8, ifa-1, ifa-3, ifb-2, ifc-1, igdb-2, jph-1, K03B8.6, K12C11.1, lat-1, lec-10, lec-6, lec-7, lec-8, lec-9, let-60, lev-11, lgg-2, lin-12, lmn-1,
lmp-1, lmp-2, mlc-1, mlc-2, mlc-4, mlc-5, mlp-1, mom-5, mtcu-1, mtpn-1, mua-6, mup-2, myo-1, myo-2, myo-3, myo-5, ndua-7, nduf-2.2, nhr-48, nmat-1, nmat-2, nsun-1, nsun-5, ogt-1, orai-1,
ptp-2, rfc-2, scav-1, scav-3, scav-4, scav-5, scav-6, sco-1, sdhd-1, sec-10, ser-1, spe-15, sptf-1, src-1, src-2, srp-2, srp-6, srp-7, srp-8, stim-1, tag-68, tax-6, timp-1, tni-1, tni-3,
tni-4, tnt-2, tnt-3, tnt-4, unc-22, unc-27, unc-54, unc-62, unc-78, W09G3.7, Y105C5A.24, ZK484.7, zmp-5
